# regulation of mitotic nuclear division

Organism: Xenopus laevis
Source: Gene Ontology annotations
Aspect: biological process
Evidence codes: IDA direct assay; IEA electronic annotation; IMP mutant phenotype; ISS sequence or structural similarity

Any process that modulates the frequency, rate or extent of mitosis.

Genes annotated directly (4):
- bora.S (bora, aurora kinase A activator S homeolog): acts upstream of or within, ISS
- pkmyt1.S (protein kinase, membrane associated tyrosine/threonine 1 S homeolog): acts upstream of or within, IDA PMID:7569953
- prmt5.S (protein arginine methyltransferase 5 S homeolog): acts upstream of or within, IMP PMID:15583029
- wee2.L (WEE2 oocyte meiosis inhibiting kinase L homeolog): acts upstream of or within, IMP PMID:15583029

Genes annotated directly: acts upstream of or within, IEA (4):
fbxo43.L fbxo43.S fbxo5.L fbxo5.S

Further genes annotated to more specific terms (20):
- atm.L (ATM serine/threonine kinase L homeolog)
- chek1.S (checkpoint kinase 1 S homeolog)
- cul3.S (cullin 3 S homeolog)
- anapc15.L (anaphase promoting complex subunit 15 L homeolog)
- plk1.S (polo like kinase 1 S homeolog)
- dusp1.S (dual specificity phosphatase 1 S homeolog)
- mad1l1.L (mitotic arrest deficient 1 like 1 L homeolog)
- kntc1.L (kinetochore associated 1 L homeolog)
- dusp1.L (dual specificity phosphatase 1 L homeolog)
- spdl1.S (spindle apparatus coiled-coil protein 1 S homeolog)
- ndc80.S (NDC80 kinetochore complex component S homeolog)
- znf207.S (zinc finger protein 207 S homeolog)
- spdl1.L (spindle apparatus coiled-coil protein 1 L homeolog)
- bub1b.L (BUB1B, mitotic checkpoint serine/threonine kinase L homeolog)
- cul3.L (cullin 3 L homeolog)
- nsmce2.L (NSE2 (MMS21) homolog, SMC5-SMC6 complex SUMO ligasee L homeolog)
- bub1.L (BUB1 mitotic checkpoint serine/threonine kinase L homeolog)
- zw10.L (zw10 kinetochore protein L homeolog)
- tpr.S (translocated promoter region, nuclear basket protein S homeolog)
- zwilch.S (zwilch kinetochore protein S homeolog)

Identifier: GO:0007088
Synonyms: regulation of mitosis
Parent terms: is a regulation of mitotic cell cycle; is a regulation of cell cycle process; is a regulation of nuclear division
Regulates: regulates mitotic nuclear division
Child terms with annotated genes: negative regulation of mitotic nuclear division (14); positive regulation of mitotic nuclear division (4); regulation of mitotic cell cycle spindle assembly checkpoint (5)
